seocalcitol
Homo sapiens, Harmonizome dataset CTD Gene-Chemical Interactions

Link: http://ctdbase.org/detail.go?type=chem&acc=C078903
Set type: chemical
Association: gene-chemical associations by manual literature curation
Measurement: association by literature curation

Genes (15):
- BAX (BCL2 associated X, apoptosis regulator)
- BCL2 (BCL2 apoptosis regulator)
- BCL2L11 (BCL2 like 11)
- BIRC5 (baculoviral IAP repeat containing 5)
- CA2 (carbonic anhydrase 2)
- CCNE1 (cyclin E1)
- CDK2 (cyclin dependent kinase 2)
- CDKN1A (cyclin dependent kinase inhibitor 1A)
- CDKN1B (cyclin dependent kinase inhibitor 1B)
- CLU (clusterin)
- CTSB (cathepsin B)
- PTHLH (parathyroid hormone like hormone)
- RB1 (RB transcriptional corepressor 1)
- SPDEF (SAM pointed domain containing ETS transcription factor)
- VDR (vitamin D receptor)
